Disease: Familial Horizontal Gaze Palsy with Progressive Scoliosis, 1
Species: Homo sapiens
Database: Rat Genome Database disease ontology annotations
Description: HGPPS is an autosomal recessive neurologic disorder characterized by eye movement abnormalities apparent from birth and childhood-onset progressive scoliosis. These features are associated with a developmental malformation of the brainstem including hypoplasia of the pons and cerebellar peduncles and defective decussation of certain neuronal systems. Cognitive function is normal. Familial horizontal gaze palsy with progressive scoliosis-1 (HGPPS1) is caused by homozygous or compound heterozygous mutation in the ROBO3 gene on chromosome 11q24. (OMIM)
Identifier: DOID:9004843
Synonyms: HGPPS1; ROBO3-RELATED CONDITION
Parent terms: is a Familial Horizontal Gaze Palsy with Progressive Scoliosis
Evidence codes: IAGP association of genotype and phenotype

Genes annotated directly (1):
- ROBO3 (roundabout guidance receptor 3): IAGP from ClinVar; IAGP from OMIM; IAGP from ClinVar PMID:15105459; 8 more
